Phenotype: increased heart right ventricle wall thickness
Species: Mus musculus
Database: Mouse Genome Informatics, Mammalian Phenotype annotations of single-gene genotypes
Description: increase in the depth of the cardiac wall of the heart right ventricle
Identifier: MP:0021159
Synonyms: thick right ventricular wall
Parent terms: is a thick ventricular wall; is a abnormal heart right ventricle wall thickness

Genes whose perturbation gives this phenotype (1):
- Ltbp4 (latent transforming growth factor beta binding protein 4): Ltbp4<Gt(E301B04)Wrst>/Ltbp4<Gt(E301B04)Wrst> PMID:25713297
